Gene list: copper hypersensitive WBPhenotype:0000593
Species: Caenorhabditis elegans
Database: WormEnrichr library Phenotypes WormBase 2018
Set type: genes associated with a phenotype

Genes (17):
mek-1, hmt-1, max-2, cutc-1, pmk-1, mlk-1, K08A8.8, sek-1, kgb-1, shc-1, mig-2, jnk-1, K08A8.4, W09D6.9, nlg-1, pgp-5, pcs-1
